# enterobactin binding

Organism: Gallus gallus
Source: Gene Ontology annotations
Aspect: molecular function
Evidence codes: IEA electronic annotation

Binding to enterobactin.

Genes annotated directly (1):
- ALB (albumin): enables, IEA

Identifier: GO:1903981
Synonyms: enterochelin binding
Parent terms: is a macrolide binding; is a anion binding; is a heterocyclic compound binding
